Organism: Gallus gallus
Source: Gene Ontology annotations
Aspect: molecular function
Evidence codes: IBA biological aspect of ancestor; IDA direct assay; IEA electronic annotation; ISS sequence or structural similarity

Genes annotated directly (3):
- CRABP1: enables, IDA PMID:1964619; IDA PMID:8954570; IBA
- A0A8V1A3P1: enables, IBA
- NR2F2 (nuclear receptor subfamily 2 group F member 2): enables, IBA; IEA; ISS

Genes annotated directly: enables, IEA (6):
- CYP26C1 (cytochrome P450 family 26 subfamily C member 1)
- RXRA (retinoid X receptor alpha)
- RARA
- CYP26B1 (cytochrome P450 family 26 subfamily B member 1)
- CYP26A1 (cytochrome P450 family 26 subfamily A member 1)
- CYP2W2 (cytochrome P450, family 2, subfamily W, polypeptide 2)

GO term: retinoic acid binding
Binding to retinoic acid, 3,7-dimethyl-9-(2,6,-trimethyl-1-cyclohexen-1-yl)-2,4,6,8-nonatetraenoic acid.
Identifier: GO:0001972
Parent terms: is a retinoid binding; is a monocarboxylic acid binding
